regulation of gliogenesis (GO:0014013)
Danio rerio, FishEnrichr library GO Biological Process 2018

Set type: genes annotated to a Gene Ontology biological process

Genes (9):
- adcyap1a (adenylate cyclase activating polypeptide 1a)
- adcyap1b (adenylate cyclase activating polypeptide 1b)
- adgrg1 (adhesion G protein-coupled receptor G1)
- ctbp2a (C-terminal binding protein 2a)
- ihhb (Indian hedgehog signaling molecule b)
- mib1 (MIB E3 ubiquitin protein ligase 1)
- nf1a (neurofibromin 1a)
- nf1b (neurofibromin 1b)
- sirt1 (sirtuin 1)
